# GO0060021 palate development

Organism: Mus musculus
Source: miEAA, miRWalk GO mature

microRNAs (48):
mmu-let-7b-5p, mmu-miR-106b-5p, mmu-miR-122-5p, mmu-miR-124-3p, mmu-miR-125b-5p, mmu-miR-130a-3p, mmu-miR-137-3p, mmu-miR-141-3p, mmu-miR-149-5p, mmu-miR-153-3p, mmu-miR-15a-5p, mmu-miR-16-5p, mmu-miR-17-5p, mmu-miR-181a-5p, mmu-miR-18a-5p, mmu-miR-1a-3p, mmu-miR-200a-3p, mmu-miR-20a-5p, mmu-miR-219a-5p, mmu-miR-223-3p, mmu-miR-23b-3p, mmu-miR-24-3p, mmu-miR-26a-5p, mmu-miR-26b-5p, mmu-miR-27b-3p,
mmu-miR-297a-5p, mmu-miR-29a-3p, mmu-miR-29b-3p, mmu-miR-29c-3p, mmu-miR-301b-3p, mmu-miR-30a-5p, mmu-miR-30b-5p, mmu-miR-30c-5p, mmu-miR-30d-5p, mmu-miR-30e-5p, mmu-miR-324-3p, mmu-miR-340-5p, mmu-miR-34b-5p, mmu-miR-362-5p, mmu-miR-363-3p, mmu-miR-425-5p, mmu-miR-455-3p, mmu-miR-503-5p, mmu-miR-541-5p, mmu-miR-758-3p, mmu-miR-7b-5p, mmu-miR-9-5p, mmu-miR-93-5p
